Transcription factor: POU6F2 (POU class 6 homeobox 2)
Species: Homo sapiens
Database: ChEA3 tissue library, urinary
Content: genes co-expressed with the factor in samples of this tissue

Co-expressed genes (300):
RASEF, TMEM182, TMEM212, RP11-10O17.1, SLCO1A2, TBC1D8B, WTAPP1, PARP15, SULT1B1, WDPCP, HTN1, ATP10B, STK31, FTO, NEDD4, FSIP2, MED9, PCDHA4, ODF2L, ASB3, UNC80, LCLAT1, CCDC122, GRAMD4P3, FAM241A,
KIAA1328, CYSLTR1, PGM5P2, HTN3, RDH16, KPNA5, EYS, LDHAL6CP, CCDC125, RP11-74M13.4, CYB5R5, DPY19L2P2, OLA1P3, KLRD1, C4orf36, GLIPR1L2, ADAMTSL3, KIAA2012, CYB5R4, KYNU, FGF13, INO80C, CFAP54, KCNE4, COL28A1,
TCAF2, ATP9B, REDIC1, SLC22A20P, TOGARAM2, SRD5A1, LRRTM4, HTRA4, ZC3H11D, RP11-153M7.3, PACRGL, RP11-308D16.2, SSBP2, RP11-455G16.1, ZSCAN30, RP5-1000K24.2, MTRFR, MIPOL1, MORC4, ADCY2, KCNV1, RP1-76C18.1, C4BPB, GALR1, FAM228B,
CCDC90B, STK3, ZKSCAN3, AC008072.1, ACBD7, STK33, SHISA9, ZNF670-ZNF695, GADL1, ALG11, NWD1, GSG1, POU5F1B, EPPIN, KLF8, SPINK9, XKR9, AL023806.1, ABCC9, ZNF471, CDKL5, MYLK3, RP11-307A17.2, OPHN1, OR4A14P,
FRK, SLC22A25, GOLGA6L22, CSMD3, CFAP69, CSPG4P12, AKR1B15, INTU, PRDM7, L2HGDH, RP11-1023L17.2, LCN15, ASTN2, KCNB1, REXO1L1P, FAM186A, MGAT4C, NPFFR1, GPR26, CTCFL, GYG2P1, SCART1, HELB, HNRNPA1P54, C8orf34,
EFCAB6, ZNF788P, OR7E94P, MYT1L, HERC2P8, RP11-313I2.5, ZNF200, PDE6A, FAM9C, ITIH6, CCDC144A, APOL4, ADAM3A, CDH8, SLC27A5, CRYBB2P1, TCTN1, AGBL1, NOS2P3, WTIP, HERC2P5, ZNF519, RP11-153I24.5, SCRN3, ZNF470,
LINC02898, RP11-169L17.3, RP11-56P9.10, USP33, SMPD4P1, DLEU1, EFCAB3, GRAMD4P7, OR5D17P, PPIP5K2, CHRNB4, MYORG, KIR3DX1, POU5F2, PPP1R26P2, PPP5D1P, ANKRD66, AC152010.1, RPAP2, AC008132.13, RP1-274L7.4, USP17L6P, RP1-272E8.2, DNTTIP2, ACTR3BP2,
GOLGA6A, ERVW-1, GPR157, RILPL2, PGBD4, USP17L11, OR4F17, RNASE10, NEGR1, ZNF665, NOPCHAP1, WHAMMP3, CA5B, ADAM32, BBS5, RIMS2, TAFA2, CNGA2, BLOC1S6, C12orf76, RP11-189G24.2, NXNL2, RP11-566K19.12, RNF222, FAM9B,
ZDHHC15, CBLL2, WHAMMP2, GNRHR2, GRM4, HCN1, TYR, TECRL, SCN10A, MAB21L3, MEFV, CCDC169, PCDH11Y, RP11-107P7.6, RP11-497J7.4, RGMA, CCDC30, METTL15P3, FAR2P1, SEC14L5, RP11-111M22.2, PCDHA9, AE000660.4, GSTO2, UTS2B,
CMSS1, AP002962.1, SFT2D2, TTC16, ZNF480, ORC4, RGSL1, ARHGAP22, SLFN12L, RBMXL3, RP11-208P4.1, MYH7B, GOLGA8R, DNAH3, OR8H1, DNM1P34, SV2C, SLC4A8, IGFL4, B4GALNT2, TEX9, NUBPL, TMEM236, ZNF347, MANSC1,
RP11-460G11.2, SPATA6L, PCDHB1, CLN5, GABRG3, DNAH9, FAM47E, RPL3L, TPH2, ZNF429, SHC4, TRIM51EP, PCDHB9, PSG11, ZNF562, ZNF426, DDHD1, LDHBP1, GABRA6, POTEC, SLC6A4, SLC26A8, RP11-15G8.1, AC073333.1, OTOG,
SOD2, WDR87, UBTFL2, CTD-2311M21.2, OR7D2, U82695.5, FAM47C, TRIM51HP, SPATA31D1, ANKRD30B, ADAM30, ZNF285, ZNF365, SLC24A4, TPD52L3, PSG7, DDX53, KIF6, C12orf60, ZNF774, TTC7B, PRLHR, BOLL, OPN1MW3, PATE4
